motor neuron
Drosophila melanogaster, Alliance of Genome Resources curated wild-type expression

A neuron that sends movement impulses to the muscle system.

Identifier: FBbt:00005123
Parent terms: is a efferent neuron
Child terms with annotated genes: type Ib motor neuron (54); type Is motor neuron (41); type II motor neuron (22); adult motor neuron (30); primary motor neuron (92)

Genes expressed here (64):
- Apc (APC-like): (embryonic stage 17, immunohistochemistry) PMID:8990193; (embryonic stage 15, immunohistochemistry) PMID:8990193; 2 more
- aPKC (atypical protein kinase C): (third instar larval stage, immunohistochemistry) PMID:15157419
- arr (arrow): (third instar larval stage, immunohistochemistry) PMID:18945895
- baz (bazooka): (third instar larval stage, immunohistochemistry) PMID:15157419
- beat-Ia (beaten path Ia): (embryonic stage 12, RNA in situ) PMID:8978609; (embryonic stage 14, RNA in situ) PMID:8978609; 5 more
- brat (brain tumor): (wandering third instar larval stage, immunohistochemistry) PMID:23884941
- cac (cacophony): (third instar larval stage, protein expression) PMID:16537104
- CadN (Cadherin-N): (embryonic stage, immunohistochemistry) PMID:9247265
- Cadps (Calcium-dependent secretion activator): (third instar larval stage, immunohistochemistry) PMID:11516399
- CaMKII (Calcium/calmodulin-dependent protein kinase II): (embryonic stage 17(i), immunohistochemistry) PMID:12617966; (embryonic stage 17(iv), immunohistochemistry) PMID:12617966
- chb (chromosome bows): (embryonic stage 17, immunohistochemistry) PMID:15207236
- Con (Connectin): (embryonic stage, immunohistochemistry) PMID:1505024
- Csp (Cysteine string protein): (adult stage, immunohistochemistry) PMID:14689489
- Dap160 (Dynamin associated protein 160): (third instar larval stage, immunohistochemistry) PMID:15260957
- dlg1 (discs large 1): (adult stage, immunohistochemistry) PMID:14689489
- dlp (dally-like): (embryonic stage 16, protein expression) PMID:15043815
- dsx (doublesex): (adult stage, in situ reporter) PMID:27855059
- Eaat1 (Excitatory amino acid transporter 1): (embryonic stage 16, northern) PMID:9989583; (embryonic stage 15, northern) PMID:9989583
- elav (embryonic lethal abnormal vision): (third instar larval stage, in situ reporter) PMID:12324970; (third instar larval stage, in situ reporter) PMID:20554858
- EndoA (Endophilin A): (third instar larval stage, immunohistochemistry) PMID:15260957
- eve (even skipped): (embryonic stage 17, in situ reporter) PMID:19409984
- Fas2 (Fasciclin 2): (adult stage, immunohistochemistry) PMID:14689489; (third instar larval stage, immunohistochemistry) PMID:15260957; 4 more
- foxo (forkhead box, sub-group O): (embryonic stage 16, immunohistochemistry) PMID:22312004; (third instar larval stage, immunohistochemistry) PMID:22312004; 1 more
- fra (frazzled): (embryonic stage 15, immunohistochemistry) PMID:8861904
- ftz (fushi tarazu): (embryonic stage 14, in situ reporter) PMID:7917288; (dorsal closure stage, in situ reporter) PMID:7917288; 5 more
- futsch (futsch): (larval stage, in situ reporter) PMID:10458610; (larval stage, in situ reporter) PMID:11937021; 7 more
- fwe (flower): (third instar larval stage, immunohistochemistry) PMID:19737521
- gbb (glass bottom boat): (embryonic stage 15, protein expression) PMID:12873382; (embryonic stage 17, protein expression) PMID:12873382; 1 more
- gsb (gooseberry): (third instar larval stage, in situ reporter) PMID:20554858
- gsb-n (gooseberry-neuro): (third instar larval stage, in situ reporter) PMID:20554858
- Jra (Jun-related antigen): (larval stage, immunohistochemistry) PMID:12969508
- kay (kayak): (wandering third instar larval stage, in situ reporter) PMID:20193670; (larval stage, immunohistochemistry) PMID:12969508
- KCNQ (KCNQ potassium channel): (third instar larval stage, in situ reporter) PMID:23209695
- kis (kismet): (third instar larval stage, immunohistochemistry) PMID:25412171
- kuz (kuzbanian): (third instar larval stage, in situ reporter)
- lbm (late bloomer): (embryonic stage 16, immunohistochemistry) PMID:8596956
- Lim3 (Lim3): (embryonic stage 15, in situ reporter) PMID:9892357; (embryonic stage 16, in situ reporter) PMID:9892357; 3 more
- mir-124 (mir-124 stem loop): (embryonic stage, in situ reporter) PMID:19005053
- nolo (no long nerve cord): (third instar larval stage, in situ reporter)
- nrv2 (nervana 2): (first instar larval stage, in situ reporter) PMID:25294943
- nwk (nervous wreck): (wandering third instar larval stage, immunohistochemistry) PMID:14980202
- Octbeta1R (Octopamine beta1 receptor): (larval stage, in situ reporter) PMID:22553037
- Pak (p21-activated kinase): (adult stage, immunohistochemistry) PMID:14689489
- par-6 (par-6): (third instar larval stage, immunohistochemistry) PMID:15157419
- RanBPM (Ran-binding protein M): (third instar larval stage, immunohistochemistry) PMID:20498842
- RapGAP1 (Rap GTPase activating protein 1): (larval stage, in situ reporter) PMID:15046722; (larval stage, in situ reporter) PMID:11856528; 8 more
- ReepA (Receptor expression enhancing protein A): (third instar larval stage, immunohistochemistry) PMID:25096240
- robo1 (roundabout 1): (embryonic stage 16, protein expression) PMID:15043815
- Rtnl1 (Reticulon-like1): (third instar larval stage, in situ reporter) PMID:22543973
- sca (scabrous): (embryonic stage, in situ reporter) PMID:8893021; (first instar larval stage, in situ reporter) PMID:8893021
- Scamp (scamp): (larval stage, immunohistochemistry) PMID:19144841
- Sdc (Syndecan): (embryonic stage 16, protein expression) PMID:15043815
- Sh (Shaker): (adult stage, in situ reporter) PMID:14689489
- spas (spastin): (wandering third instar larval stage, immunohistochemistry) PMID:15242610
- stai (stathmin): (third instar larval stage, immunohistochemistry) PMID:22016536
- stan (starry night): (embryonic stage 17(ii), immunohistochemistry) PMID:17321750
- Syt1 (Synaptotagmin 1): (adult stage, immunohistochemistry) PMID:14689489; (embryonic stage 16, immunohistochemistry) PMID:8269841
- Tdc2 (Tyrosine decarboxylase 2): (larval stage, in situ reporter) PMID:22553037
- Toll-6 (Toll-6): (third instar larval stage, in situ reporter) PMID:19602393; (third instar larval stage, in situ reporter) PMID:7624365; 5 more
- tup (tailup): (embryonic stage 13, in situ reporter) PMID:9892357; (embryonic stage 17, in situ reporter) PMID:9892357; 4 more
- twit (target of wit): (third instar larval stage, RNA in situ) PMID:22467519; (third instar larval stage, in situ reporter) PMID:22467519
- VGlut (Vesicular glutamate transporter): (pharate adult stage P13, in situ reporter) PMID:30714901; (pharate adult stage P13, in situ reporter) PMID:29504935; 34 more
- wg (wingless): (third instar larval stage, in situ reporter) PMID:12419243
- wit (wishful thinking): (embryonic stage 16, immunohistochemistry) PMID:11856529; (embryonic stage 17, immunohistochemistry) PMID:11856529

Further genes annotated to more specific terms (94):
ct, dpr13, shakB, orb2, Vmat, dpr3, dpr6, exex, dpr7, Ilp7, lqf, dpr12, Alh, DIP-alpha, bchs, SNF4Agamma, hb, DIP-epsilon, sNPF-R, grn, kek6, side-VIII, Abd-B, CCHa1-R, B52,
unc-5, B-H1, dpr10, Lim1, rn, Hey, spir, Fas1, ChAT, zfh2, dpr15, dpr5, dmrt99B, acj6, vg, DIP-zeta, sd, Fas3, nocte, Cph, dpr11, Kr, caps, SH3PX1, Vsx1,
GluRIA, dpr17, zfh1, lov, Cbp53E, cas, NLaz, GlcAT-P, amn, Tbh, per, Ten-a, JhI-21, Mad, tj, Lkr, Adf1, Rab8, mid, trol, DIP-gamma, DIP-beta, mtg, Nrg, jumu,
run, hkb, zld, vnd, CCAP-R, Actbeta, fd59A, eg, ringer, Ten-m, Ptp99A, DIP-delta, shot, Slob, unc-4, AstC-R2, DIP-theta, fru, dpr9
